GO term: neuromedin K receptor activity
Species: Sus scrofa
Database: Gene Ontology annotations
Description: Combining with neuromedin K, the peptide Asp-Met-His-Asp-Phe-Phe-Val-Gly-Leu-Met to initiate a change in cell activity.
Identifier: GO:0016498
Synonyms: neurokinin B receptor activity
Parent terms: is a tachykinin receptor activity
Aspect: molecular function
Evidence codes: IEA electronic annotation

Genes annotated directly (1):
- TACR3 (tachykinin receptor 3): enables, IEA
